# L-362,855

Organism: Homo sapiens
Source: DGIdb

Targets (5):
- SSTR1 (somatostatin receptor 1): agonist; GuideToPharmacology
- SSTR2 (somatostatin receptor 2): agonist; GuideToPharmacology
- SSTR3 (somatostatin receptor 3): agonist; GuideToPharmacology
- SSTR4 (somatostatin receptor 4): agonist; GuideToPharmacology
- SSTR5 (somatostatin receptor 5): agonist; GuideToPharmacology
